cleavage furrow
Xenopus laevis, Gene Ontology annotations

The cleavage furrow is a plasma membrane invagination at the cell division site. The cleavage furrow begins as a shallow groove and eventually deepens to divide the cytoplasm.

Identifier: GO:0032154
Parent terms: is a plasma membrane region; part of cell division site
Aspect: cellular component
Evidence codes: IEA electronic annotation; ISS sequence or structural similarity

Genes annotated directly (1):
- mastl.L (microtubule associated serine/threonine kinase like L homeolog): located in, ISS

Genes annotated directly: located in, IEA (40):
arf6.2.L, arf6.2.S, arf6.L, arf6.S, fsd1.L, itgb1.L, itgb1.S, nde1.L, nde1.S, pkn2.L, pkn2.S, pkn3.L, pkn3.S, plcd1.L, plcd1.S, plcd3.L, plcd3.S, ppp1ca.L, ppp1cc.L, ppp1cc.S, pstpip1.L, pstpip1.S, rab11fip3.L, rab11fip3.S, rab11fip4.L,
rab11fip4.S, rab11fip4l.L, rab21.L, rab21.S, racgap1.L, racgap1.S, septin2.L, septin2.S, septin5.L, septin5.S, septin7.L, ssh3.L, stambp.L, stambp.S, wdr73.L
